Organism: Homo sapiens
Source: Enrichr library Jensen COMPARTMENTS
Set type: proteins located in a subcellular compartment
Resource: http://compartments.jensenlab.org/

Genes (25):
ATP11A, CDC45, CDC6, CLPP, CLPX, EPS15, GLI3, GRPEL1, IL6R, LAPTM4A, MAPT, MCM2, MCM7, MGAM, NPTN, OCA2, RAD51, RPL30, SKIC2, SPSB4, THBS4, TRIM17, TRPC6, TXN, WDTC1

Gene set: DnaB helicase complex
